exopolyphosphatase activity
Candida albicans SC5314, Gene Ontology annotations

Catalysis of the reaction: polyphosphate(n) + H2O = polyphosphate(n-1) + phosphate.

Identifier: GO:0004309
Parent terms: is a pyrophosphatase activity
Aspect: molecular function
Evidence codes: IBA biological aspect of ancestor; IEA electronic annotation

Genes annotated directly (3):
- PHM5 (endopolyphosphatase): enables, IBA
- PPX1: enables, IBA
- SIW14 (putative tyrosine protein phosphatase): enables, IEA
